Organism: Canis lupus familiaris
Source: Gene Ontology annotations
Aspect: biological process
Evidence codes: IBA biological aspect of ancestor; IEA electronic annotation

Genes annotated directly (1):
- DPYS (dihydropyrimidinase): involved in, IBA; IEA

Shown not to apply (3):
- DPYSL2 (dihydropyrimidinase like 2): involved in, IBA
- DPYSL4 (dihydropyrimidinase like 4): involved in, IBA
- DPYSL5 (dihydropyrimidinase like 5): involved in, IBA

Further genes annotated to more specific terms (2):
ALDH6A1, DPYD

GO term: pyrimidine nucleobase catabolic process
The chemical reactions and pathways resulting in the breakdown of pyrimidine nucleobases, 1,3-diazine, organic nitrogenous bases.
Identifier: GO:0006208
Synonyms: pyrimidine base breakdown; pyrimidine base catabolic process; pyrimidine base catabolism; pyrimidine base degradation
Parent terms: is a pyrimidine nucleobase metabolic process; is a nucleobase catabolic process; is a pyrimidine-containing compound catabolic process
Child terms with annotated genes: thymine catabolic process (2); uracil catabolic process (2)
